GO term: negative regulation of mitochondrial fusion
Species: Xenopus tropicalis
Database: Gene Ontology annotations
Description: Any process that decreases the frequency, rate or extent of merging of two or more mitochondria within a cell to form a single compartment.
Identifier: GO:0010637
Parent terms: is a regulation of mitochondrial fusion; is a negative regulation of organelle organization; is a negative regulation of developmental process
Regulates: negatively regulates mitochondrial fusion
Aspect: biological process
Evidence codes: IBA biological aspect of ancestor

Genes annotated directly (1):
- vat1 (vesicle amine transport 1): involved in, IBA
